Compound: VU0080241
Species: Homo sapiens
Database: DSigDB
Evidence: PubChem bioassay activity

Targets (7):
- NPC1 (NPC intracellular cholesterol transporter 1): Potency 3.1623 uM
- NPSR1 (neuropeptide S receptor 1): Potency 10.0 uM
- NR0B1 (nuclear receptor subfamily 0 group B member 1)
- NR5A1 (nuclear receptor subfamily 5 group A member 1)
- RAB9A (RAB9A, member RAS oncogene family): Potency 1.9953 uM
- S1PR1 (sphingosine-1-phosphate receptor 1)
- TDP1 (tyrosyl-DNA phosphodiesterase 1): Potency 7.3078 uM; Potency 8.1995 uM
